# palmitoleate biosynthesis

Organism: Saccharomyces cerevisiae
Source: YeastCyc, ConsensusPathDB

Genes (1):
- OLE1 (stearoyl-CoA 9-desaturase)
